Organism: Homo sapiens
Source: Alliance of Genome Resources disease annotations
Evidence codes: IAGP association of genotype and phenotype

Associated genes (1):
- TUBB4A (tubulin beta 4A class IVa): implicated, IAGP

Disease: torsion dystonia 4
A dystonia that is characterized by progressive laryngeal and cervical dystonia (onset in the second to third decade of life) followed by involvement of other muscles, such as the neck or limbs that has material basis in autosomal dominant inheritance of heterozygous mutation in the tubulin beta 4A class IVa (TUBB4A) gene on chromosome 19p13.
Identifier: DOID:0090041
Synonyms: dystonia musculorum deformans 4; DYT4; hereditary whispering dysphonia; torsion dystonia 4, autosomal dominant; torsion dystonia 4, autosomal dominant type
Parent terms: is a autosomal dominant disease; is a Voice Disorders; is a Dystonia Musculorum Deformans
